# ZNF736 (zinc finger protein 736)

Organism: Homo sapiens
Source: ChEA3 tissue library, ovary
Content: genes co-expressed with the factor in samples of this tissue

Co-expressed genes (300):
SP1, TRBVA, RP3-437C15.1, SLC24A2, MTND1P29, SDCBPP1, CTD-2593A12.4, RP11-351I21.7, OR5AP2, PTMAP6, SYT14P1, RP11-457K10.2, HSPD1P9, RP11-795H16.2, RP11-420H19.2, TRBV5-2, STMN4, LTV1P1, CTD-2012J19.1, LA16C-60G3.8, MTND5P28, FAM90A22, CPQ, NMNAT1P5, RP11-271C24.3,
KLHL38, ZNF559-ZNF177, SMIM8, NANOGP1, ST13P20, HSPE1P10, HSP90AB7P, RPL22P11, HMGB3P27, NMD3P1, RP11-2H8.4, PAXIP1, BRAFP1, ZNF121, AMER3, RP11-687F6.4, RDH8, ZNF785, AC005822.1, AC006116.22, CTD-2013N17.1, RP11-334E6.2, PCDHGB6, RP11-185N2.1, AC006427.2,
RP11-266K4.1, RASSF9, FMO8P, RPL19P18, BANF2, ACMSD, RP11-535M15.2, SETP9, ZRSR2P1, NLRP8, SPATA6L, RPS6P2, GOLPH3L, AC073264.10, RP11-894J14.5, DNAJC17, ARHGAP42P4, RNF5P1, RPL5P14, UBE2Q2P10, CRMP1, FAM184A, SLFN12L, DPPA2P4, ZNF611,
MTX2, NDUFB5P1, NPHP1, OR2A2, AC005251.3, AC004945.1, P2RY8, ZYG11B, FAM86EP, RNPC3, ZNF43, ZNF480, RP5-1121H13.1, PPP1R3C, NAT8, ALG1L6P, RP11-211A18.2, ANGPTL1, KLB, HLA-T, GFAP, FRG2C, TPH2, PHKA1P1, EVC2,
CTAGE9, RP11-291L19.1, LAMTOR3P2, FAM90A14, DRC3, TMEM132D, RP11-357G3.2, SNX25P1, EDA, QRICH2, LEP, RP11-346M5.1, HIF3A, FAM90A5, ZNF844, FAM90A4P, FAM90A18, FAM90A19, ENPP7P10, FAM90A8, ELOA3BP, FAM90A3, SFT2D2, SRGAP3, CHRND,
FAM90A9, PSPC1P1, FAM90A16, FRG2, CBLB, TARS3, FAM90A13, PDLIM1P4, GS1-124K5.2, ZNF608, GOLGA2P3Y, ADAM32, RNF217, AC016691.2, POGLUT2P1, RP11-46A10.6, PRELID2, ALG14, RP11-690C23.5, RP11-434D12.1, TMEM170A, ZNF37BP, ZNF630, AS3MT, BCAP31P1,
DCAF10, NPM1P6, AXIN2, ZNF813, PTPRZ1, BTLA, REDIC1, RP11-668G10.2, RBM44, RP11-989E6.11, ZNF718, EPC1, SPMIP8, CASR, PPP1R9A, GAN, CTB-134H23.3, RP11-196I18.3, GLP1R, MED28, RP11-404P21.8, GPATCH2, RP11-694O4.1, MPV17L, SIN3A,
RSPO1, MAGEL2, STON1, FGF10, CTA-313A17.3, PCDHA10, WDR70, CCDC160, PRR19, FAM53A, PATJ, ZNF776, ITGB3BP, PLCG2, IFT56, INPP4A, BICRAL, ZKSCAN1, EEF2K, CCDC54, ZC3H6, ZNF681, ATM, RP3-525L6.2, TEX55,
LSM8, HELB, PABPC1P11, USP17L18, LILRA5, ZNF680, FAM124B, EXOC1, KMT2C, TMEM106B, PHC3, SAMD9, KIAA1217, CCDC163, RPL23AP81, ATF7IP, AC006014.7, AP004289.1, AKTIP, ZBED5, UBN2, NR1D2, ZNF33A, TIGD1, KLHL24,
ZNF397, ZBTB20, TYRO3P, ZNF564, RP5-1198O20.5, KRT19P2, PCMTD1, TPRXL, DTX3L, CNTN4, ZNF300P1, ZBTB8A, SEPHS1P1, CFLAR, KLHL14, NKAP, ZNF66, MAP3K1, USP17L14P, GGTLC3, RP11-216N14.7, NOPCHAP1, ZBTB10, ZNF862, GUSBP5,
SHPRH, GPR137C, IRF2BP2, DENND11, ITPRIPL2, DUSP11, ASB9, WDPCP, SUDS3, RP11-23J18.1, PPBP, EXOC4, KLF12, CYB5R5, ZNF33B, TMEM45A, RETREG3, WI2-89927D4.1, PLEKHA3, TCF12, NUP85, TBC1D8B, SLC28A2, ASB3, PEAK1,
AC012512.1, DR1, BCLAF3, ZNF383, TCEA3, TBC1D8, ZNF252P, PLXDC2, RPL7P54, ACR, DTD2, ZNF808, ZNF254, CABLES1, ZNF737, KCTD12, SLC8A2, LRRN4CL, GTF2IRD1P1, ESR1, MTCO1P22, STAG3L4, MAML2, CXCR6, FAM47E
